Transcription factor: TBX5 (T-box transcription factor 5)
Species: Homo sapiens
Database: ChEA3 tissue library, colon
Content: genes co-expressed with the factor in samples of this tissue

Co-expressed genes (300):
TAAR5, RP11-380I10.2, OR4N3P, RP11-467M13.3, LRTM3, CYP4Z1, OR1M4P, RP1-321E8.4, C1orf141, TRIM60P17, TGM5, RP11-19N8.2, RP11-139G7.1, RP11-115A15.4, RPS3AP24, OR10T2, GUCA1C, BRINP2, RORB, VN1R53P, RP11-1217F2.17, OR10T1P, DYTN, FRG2, ARF4P2,
LRRC37A14P, RP11-132J14.3, PRAMEF22, RAX2, WDR95P, BPIFA3, TMCO5A, PNLIP, OR2H1, RPS3AP17, BSND, SSX8P, POTEH, PLSCR5, RP11-35D5.4, RPL35AP22, GJA8, RPL21P71, MTND5P6, SERPINB10, AP000648.6, RP11-480O10.2, HSP90AB7P, OR11A1, GRM1,
SNURFL, BRD7P1, ARMC8P1, PRELID3BP8, RPS3AP14, OPHN1, FRG2HP, KIF4CP, NRBF2P2, AGGF1P10, RPL7P55, FAM177A1P1, TP63, SNRPGP20, AC066615.1, RP3-399J4.4, OR4C50P, CTBP2P1, BNIP3P36, RP11-266L9.1, C10orf67, HSPE1P9, CGA, RP11-1057N3.2, ABCC9,
FMO10P, DNAJB7, ARMS2, RP1-60G11.1, RP11-480D4.4, XKR5, CNTNAP3P5, DDX53, MTND5P8, GPR26, OR11J2P, ZNF971P, RP11-379B18.1, OR5BL1P, RP5-964H19.4, C1DP5, AMY1A, FRG2IP, C2CD3, RP4-668E10.3, ORC6, ZKSCAN3, SSX14P, DYNAP, RP11-386B13.1,
ANKRD7, RBM46, SDAD1P3, UBTFL3, RP11-138H8.4, RP11-402K9.1, RP11-252O18.3, TRIM51FP, RPS3AP35, AC092646.2, RP1-32I10.11, RPS26P5, CTD-2568A17.1, CYP4F8, RP11-448N11.2, OR9K1P, AC013474.4, TPRXL, RAD51AP1P1, PGAM4P2, RP5-1000K24.2, PRDM14, SCRG1, AC026248.1, OR8B5P,
RP11-101B14.4, CLIC4P2, RP11-196D18.2, TRIM60P16, GNRHR2, LDHAP2, ACADL, RP11-993B23.1, PLA2G4D, AC114755.5, AC063976.7, CDH7, CLCN3P1, SLC6A2, CTD-2613O8.1, DUXAP1, AC008810.1, AL135745.1, RP13-685P2.8, SPMAP2, RP11-484L7.1, CCNB2P1, RP11-58A17.3, AC008132.13, AL023875.1,
CFAP206, VRTN, CFAP92, PRAMEF35P, SLC7A14, NANOGNB, RP11-583F2.1, TBC1D7, BMPR1B, RP11-678L1.1, LPCAT2BP, TRIM64B, NXNL2, KLF17P1, ARMC10, RPS2P45, GLIPR1L2, CTD-3066C23.1, XXBAC-BPG13B8.11, GSTT4, ZNF660, RNF17, C5orf47, RPS5P2, APOOP1,
RP11-624D20.1, CEACAMP10, CCL16, SNTN, CHCHD4P2, CCDC38, FGF12, IFNWP18, MDGA2, DNAH11, RP11-68L18.2, CHRNB4, ADAM32, PCDHA4, RP11-776K3.1, ELOCP3, AC073333.1, AC004076.7, RP11-107G24.3, CTD-3107M8.2, SRARP, RGSL1, RP11-58E21.1, SULT1C5P, FAM186A,
CASP14, ZC3H11D, VN2R1P, CCDC144A, ARL2BPP7, EML6, CPAMD8, CNR2, CNGB1, GBP6, CTD-2062F14.2, GBP1P1, RP11-767C6.1, TBX6, ZPBP2, RFPL4AP3, RP11-386I23.1, FAM227A, HNRNPRP2, CTD-2128F4.1, DMP1, TCAF2, KRTAP8-3P, TVP23BP1, RPL35AP33,
SPAG11A, PRAMEF14, TEX35, GLB1L3, CACNG8, ZNF781, SPTLC3, RP11-474L23.3, TRPM1, NOS1, IQCF3, SLC9B1P4, SLC22A2, PAICSP7, RP11-545E8.1, SLC36A2, PABPC1P6, NIFKP1, C1orf87, AE000661.36, CACNA1A, RP11-429G17.2, TCTN1, KLHL10, CYP2G2P,
RP11-358L22.2, CYCSP26, ZFP42, AC019178.3, ADIPOR1P1, L2HGDH, DMC1, CYP46A1, KRT18P6, RP11-429P7.1, RP11-483G21.3, MYO15A, PGBD2, RP11-451G4.2, RP11-45J1.1, CCN6, RP11-169L17.3, POTEG, DUXA, CFAP69, ERVW-1, OR4D11, RP4-590F24.1, NPAP1, ICE2P2,
ATAD3C, TRIM60, NANOGP1, SIGLEC15, SPATA6L, CFL1P1, ZNF826P, PLA2G2C, PRND, PARP15, AP006285.1, AP006285.2, BTBD7P1, ELOCP24, RP5-891H21.5, OR13C2, C11orf98P1, AGBL2, OR4A18P, STPG2, OR4A46P, OR7D2, TRAPPC3L, ZNF493, FGF13
